Structure: ABprappapp
Species: Caenorhabditis elegans
Database: WormBase anatomy annotations
Description: embryonic cell
Identifier: WBbt:0006460
Parent terms: is a embryonic cell

Genes expressed here (5):
- elt-6 (Transcription factor elt-6): WBPaper00004833
- hcp-3 (Histone H3-like centromeric protein hcp-3): uncertain, WBPaper00005281
- egl-18 (Putative transcription factor egl-18): WBPaper00004833
- ten-1 (EGF-like domain-containing protein;Teneurin-1;Tox-GHH domain-containing protein): WBPaper00025239
- nhr-2 (Nuclear hormone receptor family member nhr-2): uncertain, WBPaper00002779

Genes expressed here: WBPaper00040986 (11):
ceh-41, dsl-1, lin-39, mab-5, myrf-2, nhr-49, nhr-68, pal-1, R144.3, rbm-26, zip-8
